regulation of norepinephrine uptake
Sus scrofa, Gene Ontology annotations

Any process that modulates the frequency, rate or extent of the directed movement of the neurotransmitter norepinephrine into a cell.

Identifier: GO:0051621
Synonyms: regulation of levarterenol uptake; regulation of noradrenaline uptake; regulation of norepinephrine import
Parent terms: is a regulation of transport
Regulates: regulates norepinephrine uptake
Child terms with annotated genes: negative regulation of norepinephrine uptake (1)
Aspect: biological process
Evidence codes: IEA electronic annotation

Genes annotated directly (2):
- ACTB (actin beta): involved in, IEA
- SNCA (synuclein alpha): involved in, IEA
